Pathway: JAK STAT signaling pathway
Species: Rattus norvegicus
Database: PANTHER Pathway, Enrichment Map gene sets
Identifier: P00038
Note: members projected from human orthologs

Genes (9):
Stat5a Stat3 Jak1 Stat5b Stat1 Stat6 Jak3 Jak2 Stat4
